GO term: L-serine biosynthetic process
Species: Candida tropicalis MYA-3404
Database: Gene Ontology annotations
Description: The chemical reactions and pathways resulting in the formation of L-serine.
Identifier: GO:0006564
Synonyms: L-serine anabolism; L-serine biosynthesis; L-serine formation; L-serine synthesis
Parent terms: is a L-serine metabolic process; is a serine family amino acid biosynthetic process; is a proteinogenic amino acid biosynthetic process
Aspect: biological process
Evidence codes: IEA electronic annotation

Genes annotated directly (3):
- CTRG_01663 (phosphoserine aminotransferase): acts upstream of or within, IEA
- CTRG_01662 (phosphoserine aminotransferase): acts upstream of or within, IEA
- SER2 (phosphoserine phosphatase): acts upstream of or within, IEA
